Set: crm1
Species: Homo sapiens
Database: Harmonizome dataset GeneRIF Biological Term Annotations
Set type: biological term
Association: gene-biological term associations from literature-supported statements describing functions of genes
Measurement: association by literature curation

Genes (60):
- MLXIP (MLX interacting protein)
- NPM1 (nucleophosmin 1)
- COPS5 (COP9 signalosome subunit 5)
- IL15RA (interleukin 15 receptor subunit alpha)
- BIRC5 (baculoviral IAP repeat containing 5)
- NUMA1 (nuclear mitotic apparatus protein 1)
- ARF6 (ARF GTPase 6)
- CDC7 (cell division cycle 7)
- NOS2 (nitric oxide synthase 2)
- SP1 (Sp1 transcription factor)
- CPEB1 (cytoplasmic polyadenylation element binding protein 1)
- MLXIPL (MLX interacting protein like)
- RAN (RAN, member RAS oncogene family)
- CLU (clusterin)
- STAT1 (signal transducer and activator of transcription 1)
- CALR (calreticulin)
- SKP1 (S-phase kinase associated protein 1)
- IFNA1 (interferon alpha 1)
- USP16 (ubiquitin specific peptidase 16)
- PHAX (phosphorylated adaptor for RNA export)
- AICDA (activation induced cytidine deaminase)
- SET (SET nuclear proto-oncogene)
- AURKA (aurora kinase A)
- MLX (MAX dimerization protein MLX)
- MAPK12 (mitogen-activated protein kinase 12)
- CTNNB1 (catenin beta 1)
- CDK1 (cyclin dependent kinase 1)
- TPR (translocated promoter region, nuclear basket protein)
- NUP214 (nucleoporin 214)
- THRA (thyroid hormone receptor alpha)
- NUP98 (nucleoporin 98 and 96 precursor)
- BRCA1 (BRCA1 DNA repair associated)
- AGTPBP1 (ATP/GTP binding carboxypeptidase 1)
- HOXA@ (homeobox A cluster)
- FANCA (FA complementation group A)
- XPO7 (exportin 7)
- KPNB1 (karyopherin subunit beta 1)
- EIF4E (eukaryotic translation initiation factor 4E)
- BAX (BCL2 associated X, apoptosis regulator)
- APC (APC regulator of Wnt signaling pathway)
- FBXO7 (F-box protein 7)
- SNORD3A (small nucleolar RNA, C/D box 3A)
- RANBP3 (RAN binding protein 3)
- EPB41 (erythrocyte membrane protein band 4.1)
- IFNG (interferon gamma)
- XPO1 (exportin 1)
- RANBP2 (RAN binding protein 2)
- KHDRBS1 (KH RNA binding domain containing, signal transduction associated 1)
- IL15 (interleukin 15)
- SNUPN (snurportin 1)
- NFKB1 (nuclear factor kappa B subunit 1)
- ILK (integrin linked kinase)
- TP53 (tumor protein p53)
- NUP62 (nucleoporin 62)
- AXIN1 (axin 1)
- HLA-A (major histocompatibility complex, class I, A)
- CDKN1B (cyclin dependent kinase inhibitor 1B)
- NMRAL1 (NmrA like redox sensor 1)
- KPNA2 (karyopherin subunit alpha 2)
- NMD3 (NMD3 ribosome export adaptor)
